# Ribonucleoprotein complex

Organism: Homo sapiens
Source: Enrichr library Jensen COMPARTMENTS
Set type: proteins located in a subcellular compartment
Resource: http://compartments.jensenlab.org/

Genes (737):
AAMP, ABCF1, ACTB, ACTN4, ADAR, AGGF1, AGO1, AGO2, AGO3, AGO4, AJUBA, AKAP17A, ALYREF, APEX1, API5, APOBEC3D, APOBEC3F, APOBEC3G, APOBEC3H, APOD, AQR, ARFGEF1, ASZ1, ATXN2, ATXN2L,
BCAS2, BMAL1, BMS1, BOP1, BRCA1, BTBD1, BTBD2, BTBD6, BUD31, C2orf15, CACTIN, CALR, CANX, CAPRIN1, CARHSP1, CASC3, CCDC86, CCDC97, CD2BP2, CDC40, CDC42, CDC5L, CELF1, CHCHD1, CIMAP2,
CIRBP, CLOCK, CMSS1, CNOT1, CNOT2, CNOT3, CNOT7, CNOT9, COA1, CPEB1, CPEB2, CPEB3, CPEB4, CPSF3, CPSF6, CRNKL1, CSNK1A1, CSNK1E, CTNNBL1, CWC22, CWC27, DAP3, DAZL, DCAF13, DCP1B,
DCP2, DCPS, DDX1, DDX23, DDX25, DDX28, DDX39A, DDX39B, DDX3X, DDX3Y, DDX4, DDX41, DDX5, DDX6, DENR, DHX15, DHX16, DHX29, DHX30, DHX32, DHX35, DHX38, DHX8, DHX9, DICER1,
DIS3L2, DKC1, DKFZP686D09174, DNAJC21, DQX1, DRG1, DYNC1I1, DYRK1A, DYRK2, E7EVK2, EBNA1BP2, EDC3, EDC4, EEF2, EEFSEC, EFTUD2, EIF2AK2, EIF2AK4, EIF2S1, EIF3A, EIF3B, EIF3C, EIF3CL, EIF3D, EIF3E,
EIF3F, EIF3G, EIF3H, EIF3I, EIF3J, EIF3K, EIF3L, EIF3M, EIF4A3, EIF4B, EIF4E, EIF4ENIF1, EIF4G1, EIF4H, EIF6, ELAVL1, EPM2A, EPRS1, ERG, ERI1, ESS2, EXD1, FASTKD2, FASTKD5, FAU,
FBL, FCF1, FMR1, FRG1, FTSJ3, FUS, FXR1, FXR2, G3BP1, G3BP2, GADD45GIP1, GAPDH, GAR1, GCFC2, GCN1, GEMIN2, GEMIN4, GPATCH1, GRB7, GRSF1, GSK3B, GTF3C1, HAX1, HBA1, HBA2,
HEATR1, HELB, HENMT1, HNRNPA0, HNRNPA1, HNRNPA1L2, HNRNPA2B1, HNRNPA3, HNRNPAB, HNRNPC, HNRNPCL1, HNRNPD, HNRNPDL, HNRNPF, HNRNPH1, HNRNPH2, HNRNPH3, HNRNPK, HNRNPL, HNRNPLL, HNRNPM, HNRNPR, HNRNPU, HNRNPUL1, HSF1,
HSPA8, HTATSF1, IGF2BP1, IGHMBP2, ILF2, ILF3, IMP3, IMP4, IMPACT, INA, IQGAP1, ISY1, ISY1-RAB43, IVNS1ABP, JAKMIP1, JMJD6, KGD4, KHSRP, KRR1, L1TD1, LARP4B, LARP6, LARP7, LAS1L, LGALS3,
LIMD1, LIN28A, LRPPRC, LRRK2, LSM1, LSM10, LSM11, LSM14A, LSM14B, LSM2, LSM3, LSM4, LSM5, LSM6, LSM7, LTV1, LUC7L, LUC7L2, LUC7L3, MAEL, MAGOH, MAGOHB, MAK16, MAPT, MBNL1,
MCRIP1, MCRIP2, MCRS1, MDN1, METAP1, METTL17, MEX3A, MEX3B, MKRN3, MOV10, MOV10L1, MPHOSPH10, MPV17L2, MRPL1, MRPL10, MRPL11, MRPL12, MRPL13, MRPL14, MRPL15, MRPL16, MRPL17, MRPL18, MRPL19, MRPL2,
MRPL20, MRPL21, MRPL22, MRPL23, MRPL24, MRPL27, MRPL28, MRPL3, MRPL30, MRPL32, MRPL33, MRPL34, MRPL35, MRPL36, MRPL37, MRPL38, MRPL39, MRPL4, MRPL40, MRPL41, MRPL42, MRPL43, MRPL44, MRPL45, MRPL46,
MRPL47, MRPL48, MRPL49, MRPL50, MRPL51, MRPL52, MRPL53, MRPL54, MRPL55, MRPL57, MRPL58, MRPL9, MRPS10, MRPS11, MRPS12, MRPS14, MRPS15, MRPS16, MRPS17, MRPS18A, MRPS18B, MRPS18C, MRPS2, MRPS21, MRPS22,
MRPS23, MRPS24, MRPS25, MRPS26, MRPS27, MRPS28, MRPS30, MRPS31, MRPS33, MRPS34, MRPS35, MRPS5, MRPS6, MRPS7, MRPS9, MRTO4, MSI1, MSI2, MT3, MTERF4, MTG1, MTG2, MTREX, MTRFR, MVP,
MYH1, NAA10, NAA11, NAA38, NAF1, NANOS2, NANOS3, NCBP1, NCK1, NDUA7, NDUFA7, NFATC2, NGDN, NHP2, NIP7, NOB1, NOC2L, NOC4L, NOCT, NOL6, NOP10, NOP14, NOP56, NOP58, NPM1,
NR0B1, NRDE2, NSA2, NSRP1, NSUN2, NSUN3, NSUN4, NUCLEOLIN, NUFIP1, NUFIP2, NUP62, NVL, OGFOD1, PA2G4, PABPC1, PABPC4, PABPN1, PAN2, PAN3, PARP4, PATL1, PATL2, PCBP1, PCBP2, PCBP3,
PCBP4, PDCD11, PDCD7, PES1, PHF5A, PIH1D1, PIH1D2, PIN4, PIWIL1, PIWIL2, PIWIL4, PLRG1, PNN, PNRC2, POLR2D, POLR2G, POP1, POP4, POP5, POP7, PPAN, PPARGC1A, PPIE, PPIH, PPIL1,
PPIL3, PPP1R8, PPWD1, PQBP1, PRCC, PRMT3, PRP4K, PRPF18, PRPF19, PRPF3, PRPF31, PRPF38A, PRPF38B, PRPF39, PRPF4, PRPF40A, PRPF40B, PRPF6, PRPF8, PSMA1, PSMA2, PSMA4, PSMA6, PSMC2, PSMC3,
PTBP2, PTGES3, PUF60, PUM1, PUM2, PWP2, RAC1, RACK1, RALY, RBM14, RBM14-RBM4, RBM17, RBM22, RBM25, RBM28, RBM4, RBM41, RBM5, RBM8A, RBMX, RBMX2, RBMXL1, RBMXL2, RBPMS, RC3H1,
RC3H2, REPIN1, RHEB, RNF113A, RNF113B, RNPC3, RO60, ROCK2, RPF1, RPL10, RPL10A, RPL10L, RPL11, RPL12, RPL13, RPL13A, RPL14, RPL15, RPL17, RPL18, RPL18A, RPL19, RPL21, RPL22, RPL22L1,
RPL23, RPL23A, RPL24, RPL26, RPL26L1, RPL27, RPL27A, RPL28, RPL29, RPL3, RPL30, RPL31, RPL32, RPL34, RPL35, RPL35A, RPL36, RPL36A, RPL36AL, RPL37, RPL37A, RPL38, RPL39, RPL39L, RPL3L,
RPL4, RPL41, RPL5, RPL6, RPL7, RPL7A, RPL7L1, RPL8, RPL9, RPLP0, RPLP1, RPLP2, RPP21, RPP30, RPP38, RPP40, RPS10, RPS11, RPS12, RPS13, RPS14, RPS15, RPS15A, RPS16, RPS17,
RPS18, RPS19, RPS2, RPS20, RPS21, RPS23, RPS24, RPS25, RPS26, RPS27, RPS27A, RPS27L, RPS28, RPS29, RPS3, RPS3A, RPS4X, RPS4Y1, RPS4Y2, RPS5, RPS6, RPS6KL1, RPS7, RPS8, RPS9,
RPSA, RRBP1, RRP1, RRP15, RRP1B, RRP36, RRP7A, RRP9, RRS1, RSL1D1, RSL24D1, SAMD4A, SAMD4B, SART1, SCAF8, SECISBP2, SECISBP2L, SERP1, SF1, SF3A1, SF3A2, SF3A3, SF3B1, SF3B2, SF3B3,
SF3B4, SF3B5, SF3B6, SLBP, SLIRP, SLU7, SMG5, SMG6, SMG7, SMN1, SMN2, SMNDC1, SNCA, SND1, SNRNP200, SNRNP25, SNRNP27, SNRNP35, SNRNP40, SNRNP48, SNRNP70, SNRPA, SNRPA1, SNRPB, SNRPB2,
SNRPC, SNRPD1, SNRPD2, SNRPD3, SNRPE, SNRPF, SNRPG, SNRPN, SNU13, SNW1, SON, SQSTM1, SRA1, SREK1, SRFBP1, SRP14, SRP19, SRP54, SRP68, SRP72, SRP9, SRRM1, SRRM2, SRSF1, SRSF2,
SSB, STAU1, SUGP1, SUMO1, SURF6, SYF2, SYNCRIP, TAF9, TARBP2, TBL3, TDRD1, TDRD5, TDRD6, TDRD7, TDRD9, TDRKH, TEFM, TEP1, TERT, TEX10, TFIP11, TGS1, TIA1, TIAL1, TNRC6A,
TNRC6B, TOP1, TRIM21, TRIM5, TRIM71, TSR1, TTF2, TUBA1A, TUBB, TXNL4A, TXNL4B, U2AF1, U2AF1L4, U2AF2, UBA52, UHMK1, UNK, UPF1, UPF2, USP39, UTP11, UTP14A, UTP14C, UTP18, UTP20,
UTP23, UTP25, UTP3, UTP6, VBP1, WAC, WBP11, WBP4, WDR12, WDR3, WDR36, WDR37, WDR46, WDR74, WDR83, WDR97, WRAP53, WTIP, XAB2, XPO1, YBX1, YBX3, YTHDF2, ZC3H12A, ZC3H12D,
ZCCHC17, ZCCHC8, ZCRB1, ZFP36, ZFP36L1, ZFP36L2, ZMAT2, ZMAT5, ZNF622, ZNHIT6, ZRSR2, ZRSR2P1
